Pseudoachondroplasia ORPHA:750
Homo sapiens, Enrichr library Orphanet Augmented 2021

Set type: genes associated with a disease
Resource: http://www.orphadata.org/

Genes (101):
- ABI3BP (ABI family member 3 binding protein)
- ACAN (aggrecan)
- ACTA2 (actin alpha 2, smooth muscle)
- ACVRL1 (activin A receptor like type 1)
- ADAM33 (ADAM metallopeptidase domain 33)
- ADAMTS2 (ADAM metallopeptidase with thrombospondin type 1 motif 2)
- ADAMTS5 (ADAM metallopeptidase with thrombospondin type 1 motif 5)
- ANGPTL5 (angiopoietin like 5)
- ASPN (asporin)
- BGN (biglycan)
- C1R (complement C1r)
- C1S (complement C1s)
- CCDC80 (coiled-coil domain containing 80)
- CCN4 (cellular communication network factor 4)
- CCN5 (cellular communication network factor 5)
- CD248 (CD248 molecule)
- CILP (cartilage intermediate layer protein)
- CNN1 (calponin 1)
- COL10A1 (collagen type X alpha 1 chain)
- COL14A1 (collagen type XIV alpha 1 chain)
- COL15A1 (collagen type XV alpha 1 chain)
- COL1A1 (collagen type I alpha 1 chain)
- COL1A2 (collagen type I alpha 2 chain)
- COL3A1 (collagen type III alpha 1 chain)
- COL6A3 (collagen type VI alpha 3 chain)
- COL8A1 (collagen type VIII alpha 1 chain)
- COL8A2 (collagen type VIII alpha 2 chain)
- COLEC12 (collectin subfamily member 12)
- COMP (cartilage oligomeric matrix protein)
- COX7A1 (cytochrome c oxidase subunit 7A1)
- CPXM2 (carboxypeptidase X, M14 family member 2)
- CRISPLD2 (cysteine rich secretory protein LCCL domain containing 2)
- CTSK (cathepsin K)
- DCN (decorin)
- DIRC1 (disrupted in renal carcinoma 1)
- DPT (dermatopontin)
- ECM2 (extracellular matrix protein 2)
- ELN (elastin)
- EPYC (epiphycan)
- FAM180A (family with sequence similarity 180 member A)
- FAP (fibroblast activation protein alpha)
- FBLN2 (fibulin 2)
- FBLN5 (fibulin 5)
- FBN1 (fibrillin 1)
- FGF7 (fibroblast growth factor 7)
- FIBIN (fin bud initiation factor homolog)
- FMOD (fibromodulin)
- FNDC1 (fibronectin type III domain containing 1)
- GGT5 (gamma-glutamyltransferase 5)
- GREM1 (gremlin 1, DAN family BMP antagonist)
- HSPB7 (heat shock protein family B (small) member 7)
- HTRA3 (HtrA serine peptidase 3)
- IHO1 (interactor of HORMAD1 1)
- ISLR (immunoglobulin superfamily containing leucine rich repeat)
- ITGA11 (integrin subunit alpha 11)
- ITGA8 (integrin subunit alpha 8)
- ITGBL1 (integrin subunit beta like 1)
- LAMA4 (laminin subunit alpha 4)
- LRRC15 (leucine rich repeat containing 15)
- LRRN4CL (LRRN4 C-terminal like)
- LTBP2 (latent transforming growth factor beta binding protein 2)
- LUM (lumican)
- MEDAG (mesenteric estrogen dependent adipogenesis)
- MFAP4 (microfibril associated protein 4)
- MFAP5 (microfibril associated protein 5)
- MGP (matrix Gla protein)
- MRGPRF (MAS related GPR family member F)
- MXRA5 (matrix remodeling associated 5)
- MXRA5Y (matrix remodeling associated 5 Y-linked (pseudogene))
- MYOC (myocilin)
- NUPR1 (nuclear protein 1, transcriptional regulator)
- OLFML1 (olfactomedin like 1)
- OMD (osteomodulin)
- P4HA3 (prolyl 4-hydroxylase subunit alpha 3)
- PCOLCE (procollagen C-endopeptidase enhancer)
- PDGFRA (platelet derived growth factor receptor alpha)
- PDGFRB (platelet derived growth factor receptor beta)
- PLA2R1 (phospholipase A2 receptor 1)
- PLAC9 (placenta associated 9)
- PODN (podocan)
- PODNL1 (podocan like 1)
- POSTN (periostin)
- PRELP (proline and arginine rich end leucine rich repeat protein)
- PRRX1 (paired related homeobox 1)
- PRRX2 (paired related homeobox 2)
- PTGIS (prostaglandin I2 synthase)
- SERPINF1 (serpin family F member 1)
- SFRP4 (secreted frizzled related protein 4)
- SGCD (sarcoglycan delta)
- SLIT3 (slit guidance ligand 3)
- SSC5D (scavenger receptor cysteine rich family member with 5 domains)
- SULF1 (sulfatase 1)
- SVEP1 (sushi, von Willebrand factor type A, EGF and pentraxin domain containing 1)
- SYNPO2 (synaptopodin 2)
- TBX5 (T-box transcription factor 5)
- THBS2 (thrombospondin 2)
- TMEM119 (transmembrane protein 119)
- VIT (vitrin)
- VSTM4 (V-set and transmembrane domain containing 4)
- WNT2 (Wnt family member 2)
- XG (Xg glycoprotein (Xg blood group))
